Organism: Homo sapiens
Source: miEAA, GO Annotations indirect mature

microRNAs (99):
- hsa-let-7a-3p
- hsa-let-7b-3p
- hsa-let-7f-1-3p
- hsa-let-7f-2-3p
- hsa-let-7g-5p
- hsa-let-7i-5p
- hsa-miR-106a-3p
- hsa-miR-106a-5p
- hsa-miR-1185-1-3p
- hsa-miR-1185-2-3p
- hsa-miR-122-5p
- hsa-miR-1228-3p
- hsa-miR-125a-5p
- hsa-miR-1266-3p
- hsa-miR-1267
- hsa-miR-128-3p
- hsa-miR-130a-3p
- hsa-miR-132-3p
- hsa-miR-1324
- hsa-miR-144-3p
- hsa-miR-145-5p
- hsa-miR-146a-5p
- hsa-miR-148a-3p
- hsa-miR-155-5p
- hsa-miR-15b-5p
- hsa-miR-17-5p
- hsa-miR-181a-5p
- hsa-miR-185-5p
- hsa-miR-188-5p
- hsa-miR-18a-5p
- hsa-miR-18b-5p
- hsa-miR-192-3p
- hsa-miR-196a-3p
- hsa-miR-19b-3p
- hsa-miR-200a-3p
- hsa-miR-200b-3p
- hsa-miR-203a-3p
- hsa-miR-205-5p
- hsa-miR-206
- hsa-miR-21-5p
- hsa-miR-211-5p
- hsa-miR-2115-3p
- hsa-miR-212-3p
- hsa-miR-2276-5p
- hsa-miR-24-3p
- hsa-miR-27a-3p
- hsa-miR-27b-3p
- hsa-miR-29b-1-5p
- hsa-miR-29b-3p
- hsa-miR-300
- hsa-miR-323a-3p
- hsa-miR-324-3p
- hsa-miR-324-5p
- hsa-miR-329-3p
- hsa-miR-361-5p
- hsa-miR-3613-3p
- hsa-miR-362-3p
- hsa-miR-371a-5p
- hsa-miR-372-5p
- hsa-miR-374a-3p
- hsa-miR-381-3p
- hsa-miR-422a
- hsa-miR-425-5p
- hsa-miR-4469
- hsa-miR-4502
- hsa-miR-4666a-3p
- hsa-miR-4757-5p
- hsa-miR-4789-5p
- hsa-miR-484
- hsa-miR-486-5p
- hsa-miR-495-5p
- hsa-miR-503-3p
- hsa-miR-503-5p
- hsa-miR-505-3p
- hsa-miR-5089-3p
- hsa-miR-548av-3p
- hsa-miR-548g-3p
- hsa-miR-5680
- hsa-miR-5702
- hsa-miR-574-3p
- hsa-miR-590-5p
- hsa-miR-6072
- hsa-miR-624-3p
- hsa-miR-633
- hsa-miR-642a-5p
- hsa-miR-6501-5p
- hsa-miR-652-3p
- hsa-miR-663a
- hsa-miR-6744-3p
- hsa-miR-675-5p
- hsa-miR-6891-3p
- hsa-miR-6892-3p
- hsa-miR-7152-5p
- hsa-miR-744-5p
- hsa-miR-8485
- hsa-miR-93-5p
- hsa-miR-937-5p
- hsa-miR-944
- hsa-miR-98-3p

microRNA set: common-partner SMAD protein phosphorylation (GO:0007182)
